protein serine/threonine/tyrosine kinase activity
Nakaseomyces glabratus CBS 138, Gene Ontology annotations

Catalysis of the reactions: ATP + a protein serine = ADP + protein serine phosphate; ATP + a protein threonine = ADP + protein threonine phosphate; and ATP + a protein tyrosine = ADP + protein tyrosine phosphate.

Identifier: GO:0004712
Synonyms: dual-specificity kinase activity; dual-specificity protein kinase
Parent terms: is a protein kinase activity
Child terms with annotated genes: MAP kinase kinase activity (1)
Aspect: molecular function
Evidence codes: IEA electronic annotation

Genes annotated directly (1):
- CAGL0J03872g: enables, IEA

Further genes annotated to more specific terms (1):
- MKK1 (mitogen-activated protein kinase kinase MKK1)
